Organism: Homo sapiens
Source: DIANA-TarBase v9

Targets supported by HITS-CLIP (2):
- DYNC1I1 (dynein cytoplasmic 1 intermediate chain 1)
- HSPD1 (heat shock protein family D (Hsp60) member 1)

Targets supported by PAR-CLIP (255):
ACAP2, ACYP1, ADAR, ADIPOR1, ADIPOR2, AFF1, AGFG1, AGO1, ANKFY1, ANKHD1-EIF4EBP3, ANKRD13C, AP1G2, AP1S1, APLP2, ARF3, ARL15, ASAP1, BACH1, BBX, BCL10, BCL2L11, BCL7A, BLTP3A, BRCA1, BTBD3,
BTN3A1, CALM3, CAND1, CAPZA1, CBLL1, CCDC14, CCDC88A, CCDC92, CCND2, CCNG1, CCNH, CCNT1, CCR5, CD47, CD48, CDC42SE1, CDKN1A, CHP1, CIP2A, CIZ1, CKAP5, CLPX, CNN2, CNOT1, COMMD9,
CPSF7, CREBRF, CTNNB1, CTNND1, CXXC4, CYFIP2, DCAF16, DCBLD2, DDX21, DDX5, DGKE, DIAPH1, DST, DVL3, EIF3A, EIF3E, EIF4G1, ELK4, ELOVL1, ELP4, ENAH, ERP29, FAM222B, FASTKD4, FBXO34,
FBXO46, FBXW11, FOXJ3, FOXK2, FUBP1, GLO1, GMPS, GNG5, GNPTAB, GPRIN3, GTF2F1, HERPUD2, HP1BP3, HSP90B1, HUWE1, IL2RB, IRF4, ITCH, KBTBD11, KBTBD7, KDM5B, KDM7A, KIF3B, KLF16, KMT2A,
KMT2D, KSR1, LCA5, LDAH, LGR4, LIG3, LNPEP, LOC128125822, LRIF1, LRRC58, LRRC59, MAP3K14, MAP7D1, MAPK1, MAPK1IP1L, MARK2, MAZ, MDM2, MED1, MED25, MEX3C, MIER1, MLEC, MRPL3, MRPL42,
MSH6, MXD1, MYD88, NAGK, NCK2, NDUFAF3, NEDD4L, NFAT5, NFS1, NMD3, NOP56, NUCKS1, NUFIP2, OAS2, OGDH, PARP14, PCDHGA1, PEDS1-UBE2V1, PFN1, PGBD2, PIP4K2A, PLEKHF2, POLDIP2, POLE3, POU2F1,
PPP3R1, PRDM1, PRDM4, PRKAB2, PRRC2C, PSMB2, PSME4, PURB, RAB36, RAB5B, RABGAP1, RALY, RANBP6, RBBP5, RBBP7, RBPJ, RC3H2, RFFL, RNF213, RO60, RORA, RPL13A, RPS2, RRP9, RTRAF,
S100A11, SAP18, SBNO1, SCAP, SDHC, SEC31A, SF3B3, SFPQ, SH3BGRL3, SH3GL2, SLAIN2, SLAMF7, SLC35A4, SLC35A5, SLC35E2A, SLC37A1, SLC38A2, SMARCAD1, SMG1, SNX1, SOD2, SOX12, SPATA7, SPRED2, SPRYD4,
SRPRA, SRRM2, STARD4, STK36, TAGLN2, TARDBP, TCF3, TENT5C, TFPI, TFRC, TMBIM6, TMEM192, TMEM97, TNRC6B, TRIB1, TRIM28, TRPS1, TRRAP, TSPYL4, TTF2, TTLL4, TUBG1, UBAP2L, UBN2, UEVLD,
UHMK1, URM1, UTP15, VASH2, VDAC1, VTA1, WAC, WASF2, WDR33, WEE1, WTAP, XPNPEP1, XPO6, XPOT, YARS2, ZBTB34, ZBTB35, ZBTB38, ZBTB41, ZC3H13, ZFP91, ZMYM3, ZNF207, ZNF473, ZNF618,
ZNF675, ZNF780A, ZNFX1, ZSCAN12, ZWINT

microRNA: hsa-miR-939-5p
